Organism: Drosophila melanogaster
Source: Gene Ontology annotations
Aspect: biological process
Evidence codes: IBA biological aspect of ancestor

Genes annotated directly (1):
- dlg1 (discs large 1): involved in, IBA

Further genes annotated to more specific terms (4):
- Kif3C (Kinesin family member 3C)
- scrib (scribble)
- Grip (Glutamate receptor interacting protein)
- Khc (Kinesin heavy chain)

GO term: receptor localization to synapse
Any process in which a receptor is transported to, and/or maintained at the synapse, the junction between a nerve fiber of one neuron and another neuron or muscle fiber or glial cell.
Identifier: GO:0097120
Synonyms: receptor localisation to synapse
Parent terms: is a localization
Child terms with annotated genes: neurotransmitter receptor transport to postsynaptic membrane (2); anterograde dendritic transport of neurotransmitter receptor complex (2)
